# regulation of feeding behavior

Organism: Homo sapiens
Source: Harmonizome dataset GO Biological Process Annotations 2025
Set type: biological process
Association: gene-biological process associations from curated gene annotations
Measurement: association by literature curation

Any process that modulates the rate, frequency or extent of the behavior associated with the intake of food. (Gene Ontology, GO_0060259)

Genes (15):
INSL5, UCN, GPR171, STAT3, AGRP, SLC24A4, SGIP1, INS, QRFP, NR4A3, MC4R, GNB3, CFAP20, EIF2AK4, LEPROT

Link: http://amigo.geneontology.org/amigo/term/GO:0060259
